Organism: Mus musculus
Source: Gene Ontology annotations
Aspect: biological process
Evidence codes: IEA electronic annotation; ISO sequence orthology

Genes annotated directly (5):
- Kmo (kynurenine 3-monooxygenase): involved in, ISO; IEA
- Ptger2 (prostaglandin E receptor 2 (subtype EP2)): involved in, ISO; IEA
- Ptgs2 (prostaglandin-endoperoxide synthase 2): involved in, ISO
- Snap25 (synaptosomal-associated protein 25): involved in, ISO
- Stxbp1 (syntaxin binding protein 1): involved in, ISO

Further genes annotated to more specific terms (2):
Dtnbp1, Rab3gap1

GO term: positive regulation of glutamate secretion, neurotransmission
Any process that activates or increases the frequency, rate or extent of glutamate secretion, where glutamate acts as a neurotransmitter.
Identifier: GO:1903296
Synonyms: up regulation of glutamate secretion, neurotransmission; up-regulation of glutamate secretion, neurotransmission; upregulation of glutamate secretion, neurotransmission
Parent terms: is a positive regulation of neurotransmitter secretion; is a positive regulation of glutamate secretion; is a positive regulation of synaptic transmission, glutamatergic; is a regulation of glutamate secretion, neurotransmission
Regulates: positively regulates glutamate secretion, neurotransmission
Child terms with annotated genes: positive regulation of glutamate neurotransmitter secretion in response to membrane depolarization (2)
